Organism: Rattus norvegicus
Source: Gene Ontology annotations
Aspect: molecular function
Evidence codes: IBA biological aspect of ancestor; IDA direct assay; IEA electronic annotation; ISO sequence orthology

Genes annotated directly (7):
- Rpl37l2 (ribosomal protein L37 like 2): enables, IEA
- Bag5 (BAG cochaperone 5): enables, IDA PMID:15603737
- Fbxo43 (F-box protein 43): enables, IBA
- Rpl23 (ribosomal protein L23): enables, IEA; ISO
- Htra2 (HtrA serine peptidase 2): enables, IEA; ISO
- Rpl37l4 (ribosomal protein L37 like 4): enables, IEA
- LOC120097744 (60S ribosomal protein L37-like): enables, IEA

Genes annotated directly: enables, ISO (11):
Cd83 Cdkn2a Fbxo5 Limk1 Rpl11 Rpl37 Rpl37l1 Rpl5 Rps15 Rps20 Rps7

GO term: ubiquitin ligase inhibitor activity
Binds to and stops, prevents or reduces the activity of a ubiquitin ligase.
Identifier: GO:1990948
Parent terms: is a ubiquitin-protein transferase inhibitor activity
